Transcription factor: Ctcf (CCCTC-binding factor) (part 9 of 9)
Species: Mus musculus
Database: UniBind robust binding sites
Method: ChIP-seq peaks with a well-placed motif match, within 1000 bases of a transcription start site; from most of the collection's experiments

Genes with a site, most supported first, continued:
5830428M24Rik, Gm48695, Trim9, ENSMUSG00000112945, Dact1, Hspa2, 4930426I24Rik, Gm47053, AI463170, Rdh12, Gm47765, Gm47767, ENSMUSG00000112701, Galnt16, ENSMUSG00000097801, Gm26796, Gm47184, Zfyve1, ENSMUSG00000113431, Acot4, ENSMUSG00000113475, Acot3, Gm40474, Acot5, Dnal1,
Rps6kl1, Batf, ENSMUSG00000075973, ENSMUSG00000106297, ENSMUSG00000113555, Gm21559, ENSMUSG00000113089, Gm46998, Spata7, ENSMUSG00000097160, Gm36756, ENSMUSG00000113817, Fbln5, Mir1936, ENSMUSG00000098628, Serpina3n, ENSMUSG00000021101, Gm47672, Tcl1, Tunar, Gm47796, Gm48807, Gm17033, ENSMUSG00000083861, 4930465M20Rik,
ENSMUSG00000093173, ENSMUSG00000113306, DQ267100, ENSMUSG00000097451, B830012L14Rik, Mir543, Mir666, Gm34667, ENSMUSG00000113193, ENSMUSG00000113605, Gm17111, ENSMUSG00000097081, B020018J22Rik, Tex22, Ighv12-2, ENSMUSG00000093765, Gm48079, Sp8, Itgb8, ENSMUSG00000092720, Tmem196, ENSMUSG00000110055, Gm9973, Gm10029, ENSMUSG00000113412,
Gpr137b, B3galnt2, ENSMUSG00000097806, Vps41, Nkapl, Or2w6, H4c12, H3c11, Gm11292, Zfp322a, H3c8, H3c7, H4c4, H2bc4, H2ac6, ENSMUSG00000104997, H4c2, ENSMUSG00000075029, H1f1, D130043K22Rik, Nrsn1, LOC118568034, ENSMUSG00000082861, Agtr1a, Foxf2,
1700018A04Rik, ENSMUSG00000098788, Gm47662, Eci3, Gm40910, Gm47217, Eci2, Gm49351, ENSMUSG00000114638, Gm47316, Gm26688, ENSMUSG00000114247, Gm23104, Rbm24, Gm48250, Gm18807, Gm48612, Barx1, Shc3, Gm48190, 4921525O09Rik, ENSMUSG00000113329, Caml, Cxcl14, Tgfbi,
ENSMUSG00000077428, Gm34354, Gm48390, A530065N20Rik, Gm48583, Gm49393, ENSMUSG00000094096, Gm3325, Gm3604, ENSMUSG00000095876, ENSMUSG00000076246, Zfp935, ENSMUSG00000095020, Gm48735, Platr25, ENSMUSG00000096098, Gm47584, Gm30709, Gm53045, Zfp457, Zfp58, Zfp85, Zfp493, Gm48593, Gm47706,
ENSMUSG00000113796, Mir466f-4, Irx4, Zfp825, Gm49763, Arsk, Skic3, Arb2a, ENSMUSG00000114605, 9330111N05Rik, Gm4211, Mef2c, ENSMUSG00000050334, ENSMUSG00000082488, Rasgrf2, Msh3, Dhfr, Ankrd34b, A630019I02Rik, Bhmt, Dmgdh, Bhmt2, ENSMUSG00000114056, Sv2c, ENSMUSG00000100475,
ENSMUSG00000097932, Gm35215, Gm47158, Bdp1, Ccdc125, Cenph, Gm47007, Gm48211, ENSMUSG00000114422, Gm31452, Gm15288, Mier3, Ankrd55, Ddx4, Gm26943, Mir449a, Mir449b, Gm18135, Gm10732, 4833420G17Rik, Gm21181, Anxa2r1, Gm8206, Gm3667, Gm3558,
ENSMUSG00000089785, Cep15, Gm49355, ENSMUSG00000114909, Gm48860, Kcnk5, Nudt13, Cfap70, Usp54, ENSMUSG00000099966, Chchd1, ENSMUSG00000097577, ENSMUSG00000114288, Lrtm1, Dnah1, Gm49217, ENSMUSG00000097794, Slc18a3, Vstm4, Rbp3, Zfp488, Gm49129, Sncg, A930038B10Rik, ENSMUSG00000065894,
Lrit2, Ghitm, Gm5205, Gm49873, Gm49141, Gm17155, ENSMUSG00000093949, ENSMUSG00000115209, ENSMUSG00000088769, Gm49124, ENSMUSG00000115571, Gm49310, Gm49096, Pnp2, Rnase4, Ang, ENSMUSG00000115280, Ndrg2, Gm49258, Gm26328, Gm43250, Trav4d-4, Trav3-2, Trav7-6, Traj39,
Traj38, Mhrt, ENSMUSG00000093452, Gm49020, Gm49023, Cpne6, Gmpr2, Nedd8, Ltb4r1, Gm48927, Mcpt2, Mcpt4, ENSMUSG00000114303, Atp12a, Gm8983, Il17d, Sap18, Mir3077, ENSMUSG00000021983, 4930563I02Rik, Rps12-ps2, Neil2, Kif13b, Pnoc, Pbk,
Gm19222, ENSMUSG00000068165, Stmn4, Gm5464, ENSMUSG00000114446, Lgi3, Dok2, Rb1, Gm49200, Serp2, Kbtbd7, Sugt1, Gm49197, ENSMUSG00000098772, Gm49219, Klf12, ENSMUSG00000115821, Obi1, ENSMUSG00000060143, Slitrk6, Gm18580, Gm31072, 1700100I10Rik, Mir6239, Gm27198,
Mbnl2, ENSMUSG00000115408, ENSMUSG00000075465, ENSMUSG00000078850, Gm49250, Nadk2, Cdh9, Cdh10, ENSMUSG00000084873, Gm49182, Gm49267, ENSMUSG00000115808, Rgs22, Gm10384, Grhl2, Gm16136, Gm16137, Gm15940, Gm49090, ENSMUSG00000115587, Angpt1, ENSMUSG00000097805, Pkhd1l1, Gm19236, Aard,
Samd12, Gm49036, Tbc1d31, Sack1a, Ntaq1, ENSMUSG00000061490, Gm48947, Lratd2, ENSMUSG00000093695, Dnaaf11, Kcnk9, Gm49460, Trappc9, Gpr20, Psca, Lypd2, Gm28069, Mapk15, Mir6952, Spatc1, ENSMUSG00000092920, ENSMUSG00000115946, Rps6-ps1, Slc39a4, Foxh1,
ENSMUSG00000115920, Csf2rb2, Gm49481, ENSMUSG00000115854, Kctd17, Rac2, Cyth4, Gm7318, Polr2f, 1700088E04Rik, ENSMUSG00000092494, Csnk1e, Gm16575, Rps19bp1, Sack1f, Slc25a17, Gm17597, Gm49476, ENSMUSG00000116157, Ndufb11b, 4930407I10Rik, Cyp2d22, Nfam1, Gm49513, Gm4217,
Gm23517, Ttll8, ENSMUSG00000086602, Rabl2, Abcd2, ENSMUSG00000115699, Col2a1, Or10ad1c, ENSMUSG00000097414, ENSMUSG00000116506, Prph, Mcrs1, Gm49495, ENSMUSG00000077443, Dazap2, ENSMUSG00000097093, Mir6961, ENSMUSG00000116129, Krt72, Tns2, Gm9918, Espl1, Gm49479, Myg1, Sp7,
Gm10337, Calcoco1, Hoxc9, ENSMUSG00000102297, Mir6963, Or1f19, ENSMUSG00000085048, Vasn, Nudt16l1, Gm16861, Gm49533, Atf7ip2, Gm9961, Gm7748, Gm18334, ENSMUSG00000089861, Gm49584, Serpind1, Ca15, Gsc2, AA914427, 4933432I09Rik, ENSMUSG00000116772, Dgcr8, Tango2,
Gp1bb, Cldn5, Cdc45, Ufd1, 2510002D24Rik, Gm28539, Gm25762, ENSMUSG00000099233, Gm49598, Gm5809, ENSMUSG00000082241, Gm30505, Gm6493, Snord2, Rtp1, Opa1, Gm49636, Gm26569, ENSMUSG00000095791, Gm49736, Gm536, Pak2, Bex6, Gm25848, ENSMUSG00000116900,
ENSMUSG00000103847, Lrch3, Gm23916, 1700119H24Rik, E130310I04Rik, Adcy5, Pdia5, Gm25967, Wdr5b, Hcls1, ENSMUSG00000083405, Popdc2, Adprh, ENSMUSG00000097576, Zbtb20, ENSMUSG00000116605, Tagln3, ENSMUSG00000097896, Col8a1, Gm17054, Arl13b, Gm29823, Rbm11, Samsn1, Adamts5,
ENSMUSG00000116536, ENSMUSG00000046119, A930006K02Rik, Gm49626, Gm49625, Ifngr2, Dnajc28, ENSMUSG00000099268, Kcne2, Gm45384, ENSMUSG00000097768, Sim2, Gm49620, Vps26c, Brwd1, ENSMUSG00000117289, Lca5l, Dscam, Ripk4, Gm41517, Gm26595, Serac1, Gtf2h5, Tmem181a, Dynlt1a,
Dynlt1c, Gm37402, Agpat4, Slc22a3, ENSMUSG00000092913, Mrpl18, Tcp1, Acat3, Smok2a, Gm5091, Fam120b, Gm7177, Prdm9, 4933401D09Rik, Riok2, Gm53028, Fpr-rs3, Gm5092, 9330136K24Rik, Gm49954, Zfp947, Gm7072, Zfp945, Gm49163, Gm25092,
Prss27, Kctd5, Atp6v0c, Rab26os, Nherf2, ENSMUSG00000117437, Rpsa-ps6, Haghl, Ccdc78, Antkmt, Bnip1, Nkx2-5, ENSMUSG00000087387, Gm49804, Gm49801, Scube3, Zfp523, ENSMUSG00000117171, Def6, ENSMUSG00000066170, ENSMUSG00000097714, Srpk1, Slc26a8, Mapk13, Srsf3,
Gm16196, Trp53cor1, ENSMUSG00000067575, Tbc1d22bos, Tuba-rs1, Gm50138, Gm50455, Gm50225, Gm30571, Notch3, Zfp811, Gm26693, Or10h28, Zfp101, Marchf2, ENSMUSG00000115113, Daxx, BC051226, Gm50037, Pfdn6, Wdr46, Rps18, Vps52, H2-K1, Ring1,
Mir219a-1, Gm26940, Mir219c, Col11a2, Gm50335, Tap1, Psmb9, Tsbp1, Notch4, Gm20462, Agpat1, Dxo, Whr1, C2, Ehmt2, Hspa1b, Hspa1l, Hspa1a, Lsm2, Ly6g6c, Ly6g6f, D17H6S53E, Gm20522, Lta, Mir6974,
H2-Q3, H2-Q4, ENSMUSG00000079505, H2-Q6, H2-Q7, Cchcr1, Tcf19, Vars2, Gtf2h4, Ddr1, 2310061I04Rik, Gm16279, Atat1, H2-T23, H2-T13, ENSMUSG00000092289, Polr1has, Polr1h, Zfp57, ENSMUSG00000090556, Or11a5-ps1, Or12d17, ENSMUSG00000106106, 9130008F23Rik, Pla2g7,
ENSMUSG00000090048, ENSMUSG00000117217, Gm9104, Mad2l1bp, Tjap1, Crip3, Ubr2, Mrps10, ENSMUSG00000096361, Mdfi, ENSMUSG00000084288, Unc5cl, Gm24071, Kif6, Rftn1, Pp2d1, Sult1c2, Slc5a7, St6gal2, Adgre4, Fsd1, ENSMUSG00000106418, Acer1, Tnfsf14, Gm49940,
Mir1195, Myom1, Gm18738, Gm31818, ENSMUSG00000066958, ENSMUSG00000117415, Gm23125, ENSMUSG00000117442, Gm19696, Six3os1, ENSMUSG00000099332, Gm38109, Gm50056, Gm34804, Gm50078, Gm7497, Gata6os, Gata6, Ankrd29, Lama3, Gm50097, Psma8, Aqp4, ENSMUSG00000093274, Dsg4,
ENSMUSG00000088549, Gm50304, Gm49980, Rit2, Syt4, ENSMUSG00000117730, Lrrtm2, Cxxc5, 4930471G03Rik, Cd14, ENSMUSG00000065145, ENSMUSG00000102836, ENSMUSG00000104240, Slc25a2, Pcdhga2, Pcdhga4, Pcdhga7, Pcdhgc4, Gm38182, Hdac3, Fchsd1, Arap3, LOC118568354, ENSMUSG00000099111, ENSMUSG00000099157,
ENSMUSG00000118193, Kctd16, Eif3j2, ENSMUSG00000093208, Jakmip2, A930012L18Rik, Hsd17b4, Gm50447, Gm27026, Gm50366, Dctn4, Mir7220, Gm26403, Rps2-ps10, Mir143, Fbxo38, Spink10, Gm24848, Nars1, Gm50221, Oacyl, Gm50234, Sec11c, Gm50167, ENSMUSG00000095972,
Rab27b, Dynapl1, Gm50262, Gm26202, Ark2c, Gm50178, Zfp236, Tbx10, Cabp4, Gpr152, Gm50230, Dpp3, Peli3, Npas4, Gal3st3, Gm50208, Rnaseh2c, Kcnk7, Znrd2, Gm50387, ENSMUSG00000098865, ENSMUSG00000043488, Snx15, ENSMUSG00000084825, Naa40,
Mir6991, Mir6992, Tut1, ENSMUSG00000101398, Cd6, Slc15a3, Zp1, Gm6501, Or4d11, Gm44859, ENSMUSG00000109433, Or10q1b, ENSMUSG00000109530, Or9i15-ps1, Gm50348, ENSMUSG00000117699, Prune2, Gm23238, Gm50202, Trpm6, ENSMUSG00000118150, Gm41821, Dmrt2, 2610016A17Rik, ENSMUSG00000118001,
ENSMUSG00000117862, Cd274, Il33, ENSMUSG00000058816, Sgms1os1, Ch25h, Gm26902, Ifit3b, ENSMUSG00000118260, Gm50140, A830019P07Rik, Ankrd1, Kif11, Gm50155, Cyp2c52-ps, Cyp2c72-ps, Zfp518a, Mir8092, Mir8091, Gm16244, Nkx2-3, ENSMUSG00000084641, Cwf19l1, Scd3, Scd2,
Gm5246, ENSMUSG00000086121, 4833407H14Rik, ENSMUSG00000097636, Gm50273, Vwa2, Trub1, ENSMUSG00000087956, Vax1, Gm18161, Rab11fip2, ENSMUSG00000091378, Gm4242, Gm13184, Gm13183, ENSMUSG00000086430, Ccdc3, Atp5f1c, Kin, Gm37851, Trdmt1, ENSMUSG00000102553, Gm13314, ENSMUSG00000087086, Gm13330,
Armc3, Gm13347, Gm13377, Gm13337, Entpd8, Sapcd2, Entpd2, Lcn12, Lcn8, Lcn6, Gm13554, Lhx3, Gm27196, Surf4, Stkld1, Cel, Ak8, Gm13401, Ptges, Hmcn2, 6330409D20Rik, ENSMUSG00000085087, ENSMUSG00000093138, Gm13408, Hspa5,
Gm13419, Gm24905, Gm13446, ENSMUSG00000098312, Rc3h2, Crb2, Gm44183, Gm13511, ENSMUSG00000083240, ENSMUSG00000098367, ENSMUSG00000099117, Gm13466, Gm13469, Gm13470, Gm23505, Gm13531, ENSMUSG00000091922, Tanc1, Gm13572, Psmd14, Gca, Gm13613, Myo3b, Gm13631, Sp5,
Gm37026, 6430710C18Rik, Chn1os3, Gm28640, Gm37243, Ift70b, Prkra, ENSMUSG00000084087, Gm13943, Cwc22, Gm14460, ENSMUSG00000089462, Gm14463, Cerkl, Pde1a, ENSMUSG00000084297, Fsip2, ENSMUSG00000081980, Selenoh, 4930443O20Rik, Or5m3b, Or8j3c, Pramel6, ENSMUSG00000081762, Or5w9-ps1,
Or4c121, ENSMUSG00000111071, Or4b1b, Agbl2, Kbtbd4, Ndufs3, Psmc3, Mir7000, Gm13799, Lrrc4c, Gm10800, Iftap, Gm13866, Fjx1, Pamr1, Cd44, Gm13876, Ccdc73, Kcna4, Or4f61, ENSMUSG00000105821, Scg5, Actc1dt, ENSMUSG00000103562, Gm29233,
Plcb2, Ivd, Rad51, Ndufaf1, Gm25857, Gm52968, Ccndbp1, Ckmt1, Gm14001, Bloc1s6, Bloc1s6os, Gpat2, Mrps5, Gm14009, Gm29010, Anapc1, ENSMUSG00000087528, ENSMUSG00000081888, ENSMUSG00000084328, Mir6339, 1700020A23Rik, ENSMUSG00000100963, ENSMUSG00000087405, Mavs, Gm22902,
Gm39938, Gm14052, Pcna, ENSMUSG00000087377, 1700026D11Rik, ENSMUSG00000081662, Fermt1, ENSMUSG00000098578, Rps19-ps7, Flrt3, Rbbp9, ENSMUSG00000086509, 6430503K07Rik, ENSMUSG00000089316, A530006G24Rik, ENSMUSG00000074739, Zfp937, 3300002I08Rik, Zfp442, Cst7, Gm14153, AA387200, Csnk2a1, Defb19, Mcts2,
Tspyl3, a, Pigu, Mir695, Gm14225, Gm14224, ENSMUSG00000084113, Manbal, Blcap, Gm23463, Lbp, ENSMUSG00000077188, 9130015L21Rik, Top1, ENSMUSG00000087147, Ptprt, 9430021M05Rik, Gm11451, L3mbtl1, Mybl2, Jph2, Kcns1, Wfdc5, Spata25, Mmp9,
Zfp334, Gm11467, Gm14267, Gm11476, Gm14321, Mir7004, Gm14258, Gm14263, Gm26489, Gm14641, Cbln4, ENSMUSG00000085949, Bmp7, Gm20490, ENSMUSG00000086114, Nelfcd, Gm14399, Gm14305, ENSMUSG00000074521, Gm14326, Ntsr1, Nkain4, Gm14341, Gm25184, Prpf6,
Sox18, Oprl1, Polr3k, ENSMUSG00000103245, Gm37801, ENSMUSG00000103848, Pkia, Zc2hc1a, 4930539M17Rik, ENSMUSG00000103011, Zfand1, Chmp4c, ENSMUSG00000102215, Gm2474, Ca3, A930001A20Rik, Mir124-2hg, Bhlhe22, Cyp7b1, ENSMUSG00000082766, Crh, ENSMUSG00000085702, Prkci, Smim43, Gm42923,
Gm42753, Gm43539, ENSMUSG00000104083, 2610316D01Rik, Pabpc4l, Pcdh18, ENSMUSG00000104075, Gm30074, Gm30173, Gm43804, Frem2, Sertm1, ENSMUSG00000105452, Gm43098, Erich6, Gm24382, ENSMUSG00000088360, ENSMUSG00000103905, Gm20656, Gm37822, Ptx3, Gm17402, ENSMUSG00000103345, Mir15b, Mir16-2,
Sptssb, Fstl5, ENSMUSG00000037096, Gm38295, Gm42476, Mir466k, ENSMUSG00000089077, Gm27811, Btf3-ps12, Mab21l2, Cd1d2, Gpatch4, Slc25a44, Gm43713, Efna1, ENSMUSG00000074467, Lenep, Cks1b, Kcnn3, Gm23723, Gm43712, Rps27, Gm23464, Gm42674, Crct1,
Rplp0-ps1, Flg, Pogz, Anxa9, Tars2, Gm20633, H3c14, ENSMUSG00000095701, Ankrd35, Sec22b, Gm15999, Gm42821, Ptgfrn, Gm43467, ENSMUSG00000105355, Gm38244, Rbm15, Eps8l3, Gm12499, Gm27244, Henmt1, ENSMUSG00000051638, Slc25a24, Gm19391, Vav3,
Col11a1, Olfm3, ENSMUSG00000105729, Mir137, ENSMUSG00000093000, ENSMUSG00000104178, Dpyd, Gm43608, Gm42836, ENSMUSG00000106059, Gm43286, Prss12, ENSMUSG00000105784, Gm15400, Ugt8a, ENSMUSG00000086679, Gm16958, Egf, Gm36520, ENSMUSG00000106313, Tet2, Gm42567, ENSMUSG00000105595, ENSMUSG00000104530, Slc9b1,
Gm15460, Gbp7, Gm25965, Clca4b, ENSMUSG00000105146, ENSMUSG00000105529, Gm42647, Mir3963, Ifi44l, Gm25056, Rabggtb, ENSMUSG00000065463, Gm22781, Mos, Sdr16c6, ENSMUSG00000085295, Nsmaf, ENSMUSG00000096388, Rps18-ps2, Clvs1, ENSMUSG00000086233, Gm11844, Calb1, Decr1, ENSMUSG00000086071,
Prdm13, ENSMUSG00000082876, Gm11923, Gm11929, Tzmp1, Topors, Dnaja1, Mir207, Gm23090, Ubap2, Myorg, Ccl27a, Sit1, Or13j1, Gm12503, Mir5106, 5730488B01Rik, Gm12678, Fktn, Tmem38b, ENSMUSG00000081428, Gm26138, Txndc8, Gm12579, Ptgr1,
Susd1, Prpf4, Pole3, 4933430I17Rik, Gm11481, Gm11480, Gm25391, Atp6v1g1, Tnc, Frem1, Rps6, ENSMUSG00000095898, Jun, Cyp2j13, Cyp2j6, ENSMUSG00000085710, ENSMUSG00000076294, L1td1, Lepr, Gm25877, Gm54246, Pcsk9, Bsnd, ENSMUSG00000085549, Czib,
Gm23354, Ttc39aos1, Gm29434, ENSMUSG00000028700, Gm12994, Dmap1, Ebna1bp2, Cfap57, Zfp691, Slfnl1, Kcnq4, ENSMUSG00000082200, Mfsd2a, ENSMUSG00000086443, Oxct2a, ENSMUSG00000081528, Ndufs5, Pou3f1, ENSMUSG00000084526, 1700125G02Rik, Zc3h12a, Mrps15, Csmd2, Trim62, Azin2,
Ak2, Fndc5, Sync, Rbbp4, Bsdc1, Pef1, Serinc2, Fabp3, ENSMUSG00000073752, Sdc3, Mecr, Gmeb1, Themis2, Cd164l2, ENSMUSG00000093031, Lin28a, Runx3, ENSMUSG00000085002, Id3, C1qc, Epha8, ENSMUSG00000092848, ENSMUSG00000093294, Mir7018, Rap1gapos,
Pla2g2a, Tas1r2, Gm13028, ENSMUSG00000095878, 4930515B02Rik, ENSMUSG00000097620, Epha2, Fam131c, Gm13053, Gm13039, Pdpn, Lrrc38, ENSMUSG00000081792, Pramel31, Gm38074, Zfp990, Gm13238, Zfp987, Gm13169, Rex2, Gm13142, Zfp991, Gm16211, 2510039O18Rik, Agtrap,
Fbxo44, Gm23303, Mtor, Srm, Pex14, Dffa, ENSMUSG00000085819, Clstn1, Slc25a33, Gm13067, Slc45a1, Vamp3, Gm13115, Megf6, ENSMUSG00000081276, Tmem278, Mxra8, Mir200a, Mir200b, Rnf223, AW011738, Samd11, ENSMUSG00000111895, Gm43530, ENSMUSG00000106588,
Gtpbp10, Steap2, ENSMUSG00000085352, Gm52805, Gm42975, Fgl2, Psmc2, Dnajc2, Gm22054, Drc11l, 1700022A21Rik, Prkag2os2, ENSMUSG00000059244, En2, Gm4961, Preb, Trim54, Mpv17, Zfp512, ENSMUSG00000106950, Plb1, Gm50482, Gm2420, Gm42965, E130018O15Rik,
Hmx1, Gm43377, Htra3, LOC139432821, Stx18, Gm2810, Gm42462, Cd38, Gm7882, Gm43509, Slit2, ENSMUSG00000105054, 5033403H07Rik, Gm43840, ENSMUSG00000100911, ENSMUSG00000105251, Rfc1, Gm42726, ENSMUSG00000084108, ENSMUSG00000094435, Gabrb1, ENSMUSG00000105489, Corin, Lnx1, Gm15985,
Olfr1401-ps1, Srp72, Arl9, Gm43232, Rassf6, G3bp2, U90926, Mir6415, Stbd1, Sowahb, Anxa3, ENSMUSG00000089627, Mrps18c, Helq, Gm43511, Gm43513, ENSMUSG00000105097, Gm42933, 1700021F02Rik, Gm42620, Abcg3, ENSMUSG00000105826, Gm43818, ENSMUSG00000105531, Gm43421,
Cdc7, 1700028K03Rik, Cplx1, Crlf2, Zfp1007, Zfp932, ENSMUSG00000097863, Plcxd1, Gm43138, Gm32996, Gm43118, ENSMUSG00000093637, Gm43335, Gm13784, ENSMUSG00000086302, 4930519G04Rik, Gm13829, Cox6a1, ENSMUSG00000107288, ENSMUSG00000107237, Gm3786, Nos1, ENSMUSG00000093041, ENSMUSG00000082365, Gm7538,
Sds, Cfap73, Gm42656, Il31, Hcar2, Arl6ip4, Gm43756, Glt1d1, Gm42499, Gm42498, Fzd10, Gm42871, Chchd2, Crcp, Gm42896, Gm36667, Gm2404, ENSMUSG00000106691, Gm43123, Gm16061, ENSMUSG00000085026, Gm38082, ENSMUSG00000106058, Zan, Sp110-ps2,
Pilrb2, Cnpy4, Taf6, Nxpe5, ENSMUSG00000098690, Gm26938, Iqce, ENSMUSG00000085540, Mmd2, Spdye4b, Rbak, Zfp12, ENSMUSG00000097287, Ankrd61, ENSMUSG00000098039, Cdk8, Gm24556, Gm43460, Gm43461, 2310047D07Rik, Hsph1, Gm43450, Gm43597, Stard13, Gm26736,
Gm44094, Dlx6, Tac1, Col28a1, A430035B10Rik, Gpr85, Gm43990, Cav2, Wnt2, Cttnbp2, Kcnd2, Gm5302, Pot1a, Gm17172, Kcp, ENSMUSG00000097137, ENSMUSG00000065343, Exoc4, Wdr91, Gm43441, Ubn2, Ndufb2, Gm16272, Trbv20, ENSMUSG00000103042,
Gm27549, Gm44284, Tcaf3, Or13m2, ENSMUSG00000087766, Gm43886, Gm6352, Rarres2, Tmem176a, Tmem176b, Gm10242, 4930563H07Rik, Gm26289, ENSMUSG00000099248, ENSMUSG00000099270, ENSMUSG00000098484, Gm44028, Gm24355, Vmn1r4, Vmn1r17, Snca, ENSMUSG00000090939, Hpgds, Ndnf, Gm44404,
ENSMUSG00000092746, ENSMUSG00000104690, Eif2ak3, Cd8b1, Smyd1, Gm44770, Sftpb, Gm45051, Gm44235, ENSMUSG00000109556, Loxl3, Dok1, Lbx2, Stambp, ENSMUSG00000098591, ENSMUSG00000099263, Gm23014, ENSMUSG00000107926, Gm44011, Rab11fip5, Gm43917, Asprv1, Prokr1, ENSMUSG00000108118, Cfap92,
Gm44187, Podxl2, Vmn1r49, ENSMUSG00000108784, Fgd5, Lrig1, ENSMUSG00000088595, Kbtbd8, ENSMUSG00000085413, ENSMUSG00000107934, Nup50l, Gm26011, Tafa4, Gm25852, ENSMUSG00000107614, ENSMUSG00000105902, ENSMUSG00000088699, Gm26748, Gm43946, Gm15631, Grm7, Gm20387, Gm44193, ENSMUSG00000099205, Gm44199,
Gm15082, Slc6a11, Rho, Or6d14, Zfp9, Il17ra, Tmem121b, Hdhd5, Apobec1, Gdf3, Clec4a1, Gm43971, Lag3, ENSMUSG00000065765, Lpar5, Cd27, 4930417O13Rik, Ntf3, Prmt8, Tspan11, Gm19065, Gm21893, ENSMUSG00000030363, Clec2h, Gm44067,
Tmem52b, Magohb, Gm44958, Gm43979, Tas2r142-ps5, Gprc5a, Gm15476, Plbd1, Lmo3, A830011K09Rik, ENSMUSG00000107679, Pik3c2g, Gm44013, Gys2, Sox5, Sspn, Med21, Bmal2, ENSMUSG00000086019, Ipo8, 2610017A05Rik, Etfbkmt, Amn1, Resf1, ENSMUSG00000094467,
Gm6727, Cacng7, Gm44151, Mir935, Gm44920, ENSMUSG00000085039, ENSMUSG00000108392, Hspbp1, Brsk1, Shisa7, Gm5320, ENSMUSG00000109495, Zfp667, Zfp772, ENSMUSG00000092624, Gm45364, Nlrp5-ps, Obox6, Selenow, Tmem160, Gm5586, Ap2s1, Mill1, ENSMUSG00000108471, Ccdc61,
Qpctl, Snrpd2, Ckm, Exoc3l2, Apoc1, Gm16174, Gm19345, Gm44660, ENSMUSG00000108567, Cadm4, Xrcc1, Dmrtc2, Lypd4, Tmem91, Ccdc97, Axl, Cyp2s1, Gm46015, ENSMUSG00000084974, Zfp607a, Ech1, Rasgrp4, Zfp146, Gm5113, Alkbh6,
Syne4, Lrfn3, Aplp1, Lin37, Haus5, Gm21982, 2200002J24Rik, Atp4a, Gapdhs, ENSMUSG00000100029, Gm12773, Gm44567, Gm12781, Gm44836, Cep89, Ankrd27, Gm38285, ENSMUSG00000093540, Gm44992, Gm44839, AI987944, Gm17102, Zfp976, Zfp975, Zfp819,
ENSMUSG00000062073, ENSMUSG00000108322, Napsa, 2310016G11Rik, ENSMUSG00000109111, Snord35b, Cd37, Dhdh, Nomo1, Gm45486, Abcc8, ENSMUSG00000094229, Gm45085, ENSMUSG00000101780, Gm28665, Dbx1, Gas2, Gm9357, ENSMUSG00000074092, Luzp2, Gm44895, Nipa1, Gm44743, ENSMUSG00000094304, Gm22494,
Otud7a, 4930554H23Rik, Gm44755, Igf1r, ENSMUSG00000109453, Gm29327, Gm29683, Gm44688, 4930441H08Rik, Rgma, St8sia2, Isg20, Acan, Gm26633, Ticrr, Gm44974, Gm44951, Gm21057, ENSMUSG00000082954, Gm18782, ENSMUSG00000030636, Mex3b, ENSMUSG00000092217, Grm5, Gm45221,
Tmem126b, Dlg2, Gm45159, Gm45161, Gm45200, Nars2, C230038L03Rik, Clns1a, Rsf1os2, ENSMUSG00000108764, Plekhb1, Fam168a, Gm45344, Lrrc51, Rnf121, Art1, Art5, Or52b3, Or52s1, Or52p1, Gm5900, Or56b35, Cckbr, Cavin3, Gm22372,
Gm45232, Nlrp10, Ric3, Snora3, Dennd2b, Scube2, 1600010M07Rik, Gm45515, ENSMUSG00000060777, Gm16336, ENSMUSG00000085049, ENSMUSG00000108359, Smg1, 4930583K01Rik, Gpr139, Ppp1ccb, Gm25217, Gm9165, Cog7, Gm44987, Gm44749, Gm45847, Gm45846, Gm30717, Atp2a1,
ENSMUSG00000108382, Gdpd3, ENSMUSG00000088660, ENSMUSG00000000486, ENSMUSG00000108760, Zfp747l1, Zfp764l1, Gm42715, Gm45204, Zfp646, Kat8, 4931431B13Rik, ENSMUSG00000084964, Bub3, Nkx1-2, ENSMUSG00000081431, Gm45499, 4930543N07Rik, Paox, Syce1, Nlrp6, Gm17387, Gm45299, Gm22019, Gm10575,
Mir483, Th, Tspan32, ENSMUSG00000105098, Tnfsf13b, ENSMUSG00000109258, ENSMUSG00000109271, Irs2, ENSMUSG00000089234, Sox1, Lamp1, ENSMUSG00000107531, Gm24231, Gm25278, Csmd1, Gm22551, ENSMUSG00000095766, Defb33, Dkk4, ENSMUSG00000109793, Mir486, Mir3107, Ido1, Letm2, ENSMUSG00000043794,
ENSMUSG00000110222, ENSMUSG00000109648, LOC139432820, Gsr, Gm45349, Lrp13, Slc7a2, Asah1, Gm6329, Fam149a, Pdlim3, Gm45824, Cldn22, Neil3, Wdr17, Hpgd, Spock3, Sgo2b, Tma16, Npy5r, Lpl, Lzts1, Zfp781a, ENSMUSG00000111594, Cilp2,
Mir7066, Tmem161a, Gdf15, Pde4c, Ifi30, ENSMUSG00000110575, Nxnl1, Slc27a1, Unc13a, Zfp827, Gm45430, Gm9725, Il15, ENSMUSG00000109893, Adgre5, ENSMUSG00000084682, ENSMUSG00000105878, Rfx1, C330011M18Rik, Mir709, Podnl1, Gm45608, Ier2, Rad23a, Farsa,
Vps35, Orc6, ENSMUSG00000084895, Rbl2, Capns2, Gm45765, Mt2, Rpl10-ps5, Gm15889, Ccl17, Adgrg5, Adgrg3, Gm45757, Cngb1, Cnot1, 4930513N10Rik, ENSMUSG00000110613, Ist1, St3gal2, ENSMUSG00000092671, Mir1957b, Ldhd, Chst5, Cntnap4, Gm26994,
ENSMUSG00000110709, ENSMUSG00000110453, Cotl1, Gm45834, Gm37609, ENSMUSG00000097783, 1700018B08Rik, Gm27045, Snai3, Aprt, Pabpn1l, Mir6396, A530010L16Rik, ENSMUSG00000069862, ENSMUSG00000094956, ENSMUSG00000095410, Gm4342, Ntpcr, ENSMUSG00000088710, Gm45746, Gm32856, Gm10722, Gm10720, Gm10718, Yap1,
Gm45494, Cntn5, ENSMUSG00000109590, ENSMUSG00000110734, Gm47089, ENSMUSG00000093092, Panx1, Deup1, Naalad2, Zfp317, ENSMUSG00000110761, Zfp26, Gm23316, Col5a3, Gm53025, ENSMUSG00000110915, Qtrt1, Gm16853, AB124611, Mir7083, Gm47873, Ecsit, ENSMUSG00000098940, Gm8031, B3gat1,
Spata19, ENSMUSG00000111468, Gm18820, Dcps, Rpusd4, Sir2l1, ENSMUSG00000088605, Pus3, Pate1, Chek1, Gm47633, Robo4, Gm47945, Jhy, Crtam, Drc12, Gm10686, Gm47230, Gm3953, Atp5mg, ENSMUSG00000111082, Ube4a, Gm47596, Scn2b, Gm10684,
Lncbate3, Gm16536, Apoa4, Gm47544, Gm47160, Htr3a, Gm11149, Gm4042, Cryab, Alg9, Ppp2r1b, Btg4, ENSMUSG00000032048, Chrna5, Chrnb4, ENSMUSG00000076281, ENSMUSG00000097111, Cimap1c, Commd4, Prmt2ip, Cplx3, Islr, 4930461G14Rik, Gm47271, ENSMUSG00000052143,
ENSMUSG00000094201, ENSMUSG00000093759, Megf11, Slc24a1, Hacd3, Plekho2, ENSMUSG00000059237, ENSMUSG00000086648, Anxa2, ENSMUSG00000111043, Polr2m, ENSMUSG00000104432, ENSMUSG00000099190, ENSMUSG00000099019, Pigb, Pigbos1, Gm28182, Onecut1, Gm47790, Gm8058, Ooep, LOC118567730, Gm47430, ENSMUSG00000059422, Gm47499,
Hmgn3, Gm29054, Bckdhb, Gm36278, Tent5a, Gm23707, Gm22866, Plscr5, Plscr1, Mir6386, Gm19193, Gm28085, Trim42, Cldn18, Gm37553, Gm29388, Gm36957, 5830418P13Rik, Gm47328, ENSMUSG00000111278, Gm37200, Pik3r4, Gm36993, Ppm1m, Iqcf1,
Gm17041, Cacna2d2, Hyal3, Naa80, Gnat1, ENSMUSG00000102375, Gm37850, Uba7, Gm20661, Rhoa, Tcta, 1700102P08Rik, Qars1, Gm49209, Gm24259, Ip6k2, Gm37714, Gm42775, Ngp, Myl3, Cripto, Trim71, Gm48007, Gm16142, Gm16295,
Acaa1a, Gm47320, Gm37111, Entpd3, Gm47069, ENSMUSG00000084706, Ulk4, ENSMUSG00000110863, Lyzl4os, Hhatl, ENSMUSG00000092042, Mir138-1, Gm47135, Zfp445, 2010315B03Rik, Nudt11, Nudt10, Bmp15, Dgkk, Praf2, Tfe3, Gripap1, Pcsk1n, Ebp, Porcn,
H2al1k, Gm14493, ENSMUSG00000082838, Efhc2, Gm14636, ENSMUSG00000087415, Araf, Mir5617, Wdr44, Rpl39, Nkap, Lamp2, C1galt1c1, ENSMUSG00000085611, Xiap, Smarca1, Enox2, Igsf1, Rap2c, ENSMUSG00000086704, ENSMUSG00000086173, Pabir2, Mospd1, Rtl8b, AW822252,
ENSMUSG00000081119, ENSMUSG00000086711, Smim10l2a, Gm2155, Fhl1, Rbmx, Gpr101, Mcf2, Hapstr2, Slitrk2, Styx-ps, ENSMUSG00000082228, Gpr50, Gabre, Gabrq, Pnck, Gm14817, Atp6ap1, Lage3, Mpp1, F8, Fundc2, ENSMUSG00000048709, ENSMUSG00000081996, Dxz4,
Tmem47, Nr0b1, Dcaf8l, Gm14798, Maged1, Gspt2, Zxdb, Amer1, Msn, Gpr165, Efnb1, Otud6a, Nlgn3, Nono, Ogt, ENSMUSG00000094656, Chic1, Jpx, ENSMUSG00000099189, Magee2, 5330434G04Rik, ENSMUSG00000081081, Fndc3c1, Brwd3, 2810403D21Rik,
Apool, Chm, Gm4915, Pabpc5, Pcdh11x, Nap1l3, Cldn34c1, Timm8a1, Armcx1, Armcx2, Nxf2, Zmat1, Bex4, Bex1, Tceal9, Bex3, Tceal1, Rab9b, Tmsb15b2, Nrk, Pwwp3b, Tbc1d8b, Morc4, Rbm41, Dnaaf6,
Nup62cl, ENSMUSG00000086441, Mid2, Tex13b, Psmd10, Atg4a, Col4a5, Gm15268, Irs4, Pak3, Gm15067, Gm15066, ENSMUSG00000076117, ENSMUSG00000100104, Lrch2, Gm15138, Rpl21-ps15, ENSMUSG00000070219, Ptchd1, Gm15156, Klhl34, Gm15202, Rnf138rt1, Piga, Fancb,
Mospd2, Gpm6b, Rab9, Tmsb4x, Hccs, Gm15246, Uty, ENSMUSG00000101016, Gm28921, Gm29046, Gm28772, Gm29392
